CG32006 (uncharacterized protein)
Drosophila melanogaster, GTRD 18.06

Method: at least one ChIP-seq meta-cluster of the factor in the promoter, -1000 to +100 bp from the transcription start site

Bound genes (532):
Sptr, Adgf-A2, lncRNA:CR44222, CG17104, Ran, lncRNA:CR32660, grh, Corp, Vlet, ft, csw, brwl, CG4586, fliI, CG10660, CG44001, sha, trem, Gga, px, CG12268, CG10353, SNRPG, Dsp1, RpL23,
sm, CG1640, tRNA:Glu-CTC-3-1, sgg, CG4297, orb2, AsnS, CG31808, capu, Ugalt, CG2772, CG32032, rt, pdgy, CG34417, Duox, CG5758, lncRNA:CR43716, Karl, ben, asRNA:CR45270, Nepl20, C3G, CG4496, mnd,
CG15545, lncRNA:CR44936, Dp, CG1785, Rab9Fb, fs(1)h, CG9743, lncRNA:CR44868, nord, Obp99b, CG13204, asRNA:CR44512, tacc, CG6847, IntS6, Hex-A, Rtel1, lncRNA:CR42862, CG11151, CG1441, Gnpat, CG44838, asRNA:CR44892, SmydA-3, lncRNA:CR43700,
CG32767, lncRNA:CR45306, CG43059, ITP, gce, lncRNA:CR32636, Setd3, tRNA:Gln-TTG-2-1, DNaseII, lncRNA:CR44651, lncRNA:CR43399, CG10175, spri, nw, lncRNA:CR44091, CG5555, CG16721, Oxp, CG10479, lolal, FBgn0259700, l(1)G0320, CR15345, jbug, CG3777,
Usp30, CG5611, amon, St2, FBgn0086031, papi, Ac13E, CG42784, Bcat, Btk, CG2930, CG6330, Adh, CG13073, CG7694, ZnT63C, CG10428, Sk2, Myo10A, CG15172, MFS10, mir-2491, Amun, asRNA:CR44429, CG14515,
lncRNA:CR44620, Mer, CG3823, bves, CG9522, pigs, CAH3, Sqor, Mgstl, lncRNA:CR44775, Syx4, Svil, pbl, asRNA:CR44031, CG17786, dysf, ND-ASHI, lncRNA:CR45399, asRNA:CR45538, Hs3st-A, FBgn0019643, CG10433, CG42306, aru, CG15390,
CG43736, CG16779, Herc4, snoRNA:Or-aca2, swa, Trmt6, CG17167, cib, numb, Oda, P5CDh1, Paics, Mec2, tmod, phu, IntS4, Phyhd1, CG34206, CG31705, bbx, GstS1, tty, CG42353, Cox17, Blimp-1,
CG15628, CG1208, lncRNA:CR43857, f, CG33946, bys, OtopLa, fray, Cpr49Ah, CG10383, sturkopf, lncRNA:CR44421, CG15211, porin, CG1812, armi, AMPdeam, qsm, CG31431, trol, lncRNA:flam, lncRNA:CR44699, CG14269, Kah, Elp6,
Mtl, lncRNA:CR44723, chas, RpS6, Mal-A5, asRNA:CR45682, snsl, eIF5B, Fie, Hmgs, Alh, CG10338, CG17121, CG13931, CG9981, CG18622, CG9784, Cpr47Ed, zf30C, lncRNA:CR43837, CG4914, Mctp, CG5693, orion, CG12768,
CG4991, CG5535, CG31886, Cad89D, dpr20, Argk1, CG42524, sty, Pura, alt, Cpr72Eb, MED15, Cpr50Ca, E(spl)mdelta-HLH, NK7.1, NimC4, Ac78C, lncRNA:CR44810, RluA-1, CG14502, su(r), CG45065, Samuel, mir-2496, Coa8,
CG10527, Gint3, lncRNA:CR42794, CG3655, magu, CG13038, NT1, jv, PlexA, prage, CG10555, Atet, svr, CG33995, CG7557, Cpr62Ba, ND-75, Mad, sds22, elav, RpS28b, lncRNA:CR34335, pico, CG1142, CG5910,
CAP, psq, lncRNA:CR44547, betaTub97EF, Sodh2, CG5112, pyx, AANATL7, CG43089, CG9815, Apoltp, FBgn0050456, lncRNA:CR44609, CG7627, CG3699, Exn, CG13058, lncRNA:CR44199, lncRNA:CR44605, asRNA:CR44340, CG33229, Cyp6a2, TAF1C-like, lncRNA:CR43721, AnxB10,
Adhr, GNBP3, loco, lncRNA:CR45478, dpr14, CG13531, Ca-alpha1T, tyn, CG3609, MESK2, CG5004, whd, lncRNA:CR45568, CG2816, CBP, CG32512, rdgB, TRAM, dnc, sdk, CngA, Actn, Gprk2, yin, Nepl19,
Pak, lncRNA:CR44230, mars, CG13643, Brf, rdgC, ph-p, cry, CG13193, CG14968, Dpit47, Ent2, CG30411, lncRNA:CR43436, Poxm, stumps, prtp, cmb, CG43658, Fsn, Ptpmeg2, shot, Lip4, MYPT-75D, CG17075,
AOX3, CG2004, cnc, Tango2, Hexo2, lncRNA:CR45052, Lpin, CG7330, FBgn0036999, Msp300, lncRNA:CR45721, chb, CG33116, CG31650, lncRNA:CR42657, Tob, PIG-K, CG9992, Osi24, lncRNA:CR45906, CG17778, Msr-110, nej, 14-3-3zeta, CG12643,
Nek2, Inx2, Obp83g, CG31871, sff, CG16700, ebd2, Calx, mrt, stv, lncRNA:CR44619, blot, CG34398, Pde6, stg, CG1632, CG5321, mthl1, Fatp2, qua, Sclp, CG15784, CG45064, Hers, moody,
Dh31-R, spoon, nAChRalpha7, lncRNA:CR44337, CG6225, CG3842, out, CG17834, ds, HP6, Acsf2, 5-HT2B, fw, Pgk, Treh, idc, CG32687, fzr, org-1, CG10211, E(spl)m7-HLH, mamo, His3.3B, lncRNA:CR45565, Coop,
CG4239, CG45544, CG13082, CG34056, CG8420, CR33222, ASPP, Bacc, Eip63F-1, twz, mgl, CG3638, CG11964, Fhos, CG10761, FBgn0003328, PNPase, Cht7, CG17896, CG9921, lncRNA:CR45243, CG44000, CG31174, lncRNA:CR43234, tapas,
lncRNA:CR43949, Tak1, CG34221, Gnpnat, pod1, lncRNA:CR45820, unc-5, CG5541, sw, bif, CG11635, CG6415, lncRNA:CR45030, Gs2, CG2258, CG46308, asRNA:CR46194, CARPB, DCP2, asRNA:CR43243, lncRNA:CR44149, CG32182, lncRNA:CR43715, tpr, lncRNA:CR45645,
Ptp36E, CG15249, spidey, Gp150, GrlHz, Rnp4F, Keap1, RhoGAP19D, eIF2Bbeta, C901, dsx-c73A, CadN, GramD1B, CG13376, CG34007, CG13501, cher, sls, CG43783, lncRNA:CR45984, Stt3A, lncRNA:CR44681, tutl, Tbh, scaRNA:MeU5-C46,
H2.0, PGRP-LB, FBgn0028336, Pfrx, tth, js, Reph, CG8854, CG14853, regucalcin, Dic1, SNF4Agamma, lncRNA:CR45422, CG5254, sqh, CG42694, mwh, Cyp6a16, Moe, CG15365, lncRNA:CR45352, CG11191, mfr, CG14818, CG12935,
CG10702, smg, lncRNA:CR45708, CG14567, sNPF, cpo, CG8034
